Organism: Sus scrofa
Source: miEAA, GO Annotations indirect mature

microRNAs (1):
ssc-miR-130b-3p

microRNA set: cellular response to insulin stimulus (GO:0032869)
